Organism: Drosophila melanogaster
Source: Gene Ontology annotations
Aspect: molecular function
Evidence codes: IBA biological aspect of ancestor

Genes annotated directly (1):
- CG7706 (uncharacterized protein): enables, IBA

Further genes annotated to more specific terms (185):
Acp24A4, Acp62F, aos, asRNA:CR11538, axo, BI-1, cer, CG10031, CG1077, CG11180, CG12608, CG12620, CG12716, CG13551, CG13694, CG13748, CG13994, CG14298, CG14408, CG14644, CG14736, CG14933, CG15369, CG15418, CG15721,
CG16704, CG16713, CG17124, CG17168, CG17380, CG17739, CG2816, CG30046, CG30197, CG30203, CG30496, CG31313, CG31358, CG31515, CG31609, CG31704, CG31777, CG31778, CG32354, CG33253, CG34276, CG34280, CG34423, CG34454, CG3513,
CG3604, CG3764, CG42460, CG42464, CG42465, CG42467, CG42486, CG42537, CG42538, CG42713, CG42716, CG42717, CG42798, CG42823, CG42827, CG42828, CG43145, CG43165, CG43350, CG43703, CG44008, CG4497, CG45011, CG45012, CG5639,
CG6380, CG7695, CG7906, CG8060, CG8066, CG8441, CG8507, CG9123, Cow, CycG, Cys, Dad, dap, Diap1, Diap2, Drep1, ECSIT, EndoGI, endos, fat-spondin, Fs, Gmppa, Hasp, Hexim, I-2,
I-3, I-t, IM33, Kal1, Kaz-m1, Kaz1-ORFB, Kdm5, kek1, kek4, l(2)gl, lncRNA:marge, magu, Mbs, Mcr, Mec2, mnb, Mon1, mTerf5, MYPT-75D, nec, Nedd4, NiPp1, Oatp26F, Oatp30B, Oatp33Ea,
Oatp33Eb, Oatp58Da, Oatp58Dc, Oda, osi, par-6, pcs, PI31, Pka-R1, Pka-R2, Ppn, qvr, Rca1, Reck, REG, Rel, rpr, Sfp23F, Sfp24Ba, Sfp24Bb, Sfp24Bc, Sfp24Bd, Sfp24C1, Sfp33A3, Spn27A,
Spn28B, Spn28Da, Spn28Dc, Spn28F, Spn38F, Spn42Da, Spn42Db, Spn42Dc, Spn42Dd, Spn42De, Spn43Aa, Spn43Ab, Spn43Ad, Spn47C, Spn53F, Spn55B, Spn75F, Spn77Ba, Spn88Ea, Spn88Eb, sty, Su(var)2-10, sws, tai, Tap42,
Tep1, Tep2, Tep3, Tep4, THADA, Timp, trbl, uri, Wee1, Wnk

GO term: molecular function inhibitor activity
A molecular function regulator that inhibits or decreases the activity of its target via non-covalent binding that does not result in covalent modification to the target.
Identifier: GO:0140678
Parent terms: is a molecular function regulator activity
Child terms with annotated genes: enzyme inhibitor activity (161); signaling receptor inhibitor activity (6); ATPase inhibitor activity (3); transcription regulator inhibitor activity (6); miRNA inhibitor activity via base-pairing (1); transporter inhibitor activity (8)
